TCF24 (transcription factor 24)
Homo sapiens, ChEA3 tissue library, colon

Content: genes co-expressed with the factor in samples of this tissue

Co-expressed genes (300):
CBX5P1, SLCO6A1, ADGRV1, NXNL1, SIGLECL1, TAS2R13, OR4N2, PIAS2, RP11-99A14.1, DUSP13B, EIF2S2P5, UGT2B25P, SPATA1, GABRG3, GRIN2B, DNAH6, ECT2L, RP11-24M17.5, MMS22L, USP9YP29, FBXO22, ZNF594, CCNYL2, HNRNPA3P16, CNTN5,
MRE11, RP11-178C3.6, CTD-2179L22.1, RP1-179N16.3, RTKN2, SLC7A13, ARPP21, RP11-567O18.1, PROX2, AC004159.1, BRINP1, TPM4P1, AC004158.1, RANBP17, PFN1P2, KAT7, CTD-2267D19.7, CYP4F9P, MEMO1P5, XRCC2, NTAN1P2, RP11-646I6.3, ADAMTS16, ZNF215, CAPS2,
ACTR3BP5, RP11-453N18.1, SEPTIN14, GYG2P1, FAM111B, ZBTB20, TAS2R10, RP11-18O11.1, DUXAP3, HMGB3P5, GSTCD, DDHD1, BNIP3P34, SPATA4, CRIPTOP4, KERA, RP11-1E11.2, OR56A1, CR769776.3, RPGRIP1L, PLCZ1, DDX52, COA1, SHPRH, ZBTB37,
USH2A, B4GALNT2P1, RP11-195C7.3, KIN, CTD-2062A1.2, RGS17, MCM8, FAM106A, CENPK, PCNX4, SKP1P3, AC073333.1, NR6A1, RP11-449H3.2, CTB-16J4.1, MTND4LP26, RP11-291C6.1, RP4-635A23.3, OR51A3P, CD300LD, FAM151B, RP3-364H10.1, ICE2, PSPN, PSMC1P7,
RP11-475E11.2, LRRC37A4P, ACRV1, UNC45B, RP11-674I16.2, ZNF826P, DNAH14, RP11-124L9.2, RP11-749H20.3, SHC4, PTCHD3, RP11-702C7.2, BRWD1, PSMC1P12, RP11-402G3.4, RP11-417J1.3, RP11-214J9.1, LMOD3, KCNJ16, PNPT1P2, RP11-673D15.8, ZNF695, DPY19L1P1, CNDP1, IGHVIII-44,
MTCYBP14, ETFBKMT, FARSBP1, EEF1A1P37, ZNF519, RPL23P4, ZFP42, ZNF713, NUDCD2, THADA, RP11-318G8.2, MIX23P5, RP11-134L4.2, ORC6, TRIM48, FAM197Y4, PAX1, ORC2, RP11-175P13.3, GLB1L3, OR7E24, SUCNR1, RP11-333E13.4, AP003385.2, RP11-290L7.5,
OR10T1P, RP13-643D4.1, AOX3P, CCDC15, ELL2P2, RP11-526K21.2, TEX9, CEACAMP10, RP11-451G4.2, AC068287.1, TARDBPP2, RP11-123C5.5, SLC26A5, ZNF621, OR6N2, ZNF716, CSPG4P12, RP3-412A9.12, RP11-269M20.2, OR4A49P, RP11-831F12.4, LRP2BP, CYCSP5, RP1-272E8.1, BRIP1,
CDK4P1, ESYT3, PEBP1P3, GAB4, SPMIP9, AC000367.1, RP11-343C2.10, RP11-235G24.2, CUZD1, ZNF233, ZNF667, KRTAP9-6, RP11-697N18.2, RSRC1, RP11-451F14.1, OLA1P3, ASB15, SMAD2, FNTA, RP11-82O2.2, ZGRF1, OR4A1P, RP11-674E16.1, SFXN2, LRRD1,
SRD5A1, PRR27, SCLY, ZYG11A, OR8S1, NF1P1, AP000275.64, RP11-696L21.2, UGGT2, APOOP3, NDUFB4P3, RP11-453E17.4, CPLANE1, CYP19A1, TBC1D32, PRDM9, RCN2, RP3-344J20.1, FUT9, APOOP1, RP11-114M5.3, AC007919.19, MTND4P29, METTL8, ACOXL,
TYW5, RP11-24B13.2, RP11-795A2.2, RP11-18B16.1, KRT43P, RP4-675G8.3, TECTB, SPINT3, CACNA1S, GARNL3, DLEU7, REDIC1, DNAJC19P7, TRMT112P4, CSN1S2AP, HSPE1P16, RP11-492C2.1, STXBP5L, THAP6, CHRNG, PRAMEF25, ACSBG2, ZNF788P, CFL1P1, ATAD5,
RP11-423E7.1, ZNF169, SEC63P2, TAS2R14, RP1-39G22.4, GPALPP1, EML6, MTND4LP18, IMPG2, CACNG8, ZFP14, CSMD2, PUS7L, TTC34, AHCYP5, DNAJC27, RAD51D, MTBP, ZDHHC20P4, EEF1B2P5, FIRRM, RP11-84O12.3, RIMKLBP2, RP11-164A6.1, AC007325.1,
KB-1562D12.2, MCPH1, GCSAML, LCLAT1, ARHGAP11B, KRABD5, ACTR3BP2, RP11-299H22.3, TRPM8, MED28, KB-1042C11.1, ZSCAN30, TPRXL, RPL7P52, SLC24A2, PMS1, WDR64, TAS2R4, ESCO2, RP11-217O12.1, NABP1, SCGB1D5P, GOLGA8EP, OCM, PTCD2
